permanent neonatal diabetes mellitus 1
Homo sapiens, GenCC gene-disease validity submissions

Identifier: MONDO:0100165

Genes (1):
- GCK (glucokinase): moderate (autosomal recessive, Ambry Genetics); strong (autosomal recessive, Genomics England PanelApp); strong (autosomal recessive, Labcorp Genetics (formerly Invitae)) PMID:7553875 PMID:9867845; strong (autosomal recessive, PanelApp Australia) PMID:19790256
